Organism: Homo sapiens
Source: Enrichr library Enrichr Users Contributed Lists 2020
Set type: gene lists contributed by users
Resource: https://maayanlab.cloud/Enrichr

Genes (257):
ALDOC, BSPRY, NME1, ADGRB2, CCDC28B, KREMEN2, CPNE2, CD226, GRHPR, NFKBIE, PDCD1LG2, PCBD1, NLRP2, NCF2, SLAMF7, FCER2, GALNT14, AICDA, PPA1, PKN3, TRAF4, MACROD2, NOD2, TOX, GADD45B,
CCDC86, SLCO5A1, TMPRSS6, TM6SF1, FLVCR2, PLEK, DUSP15, PCDHGA12, FUOM, DPH6, NLGN4Y, CKB, NOP16, MNMIP1, IL2RA, NFKB2, PSAT1, DCLRE1A, FABP5, NFKBIZ, PLA1A, GNG8, DNPH1, GRIN2D, HSP90AB3P,
VRK2, MRPL14, CTAGE15, ICAM1, MRPL12, SLC43A3, GPRC5C, RNF103-CHMP3, MYO1B, GAS7, MELTF, GPHN, CCL3L3, TYMS, IGSF3, CTAGE6, TNFAIP3, DNAH8, PIGV, PRKAR1B, BCL2A1, ABCC4, LTA, SLC7A5, PIM1,
CDC42BPA, ADAM12, TNFSF4, HOPX, ADGRG5, P4HA2, CD80, BZW2, NME2, STX11, NECTIN1, IL21R, CRB3, FAM81A, MEF2B, MFSD2A, BATF, POP1, PKM, RAB29, MIPEP, SNX24, PYCR1, ITGA1, BCAR3,
EIF5A, STEAP1B, CDCA7, BOLA3, NLGN4X, COL1A1, TMCC3, CCL3L1, ANKRD33B, NLRP7, PTGER4, WNT4, TLCD1, TP63, ADRA1B, CYB561, CTAGE9, ATF5, HNF1B, RRP12, NME1-NME2, ITGB4, FARSB, TNF, UNC119,
HSP90AB1, B4GALT5, LRRC32, CCL4L1, RASGRP3, ADA, TNFRSF8, TUBA1C, IL6, WNT5B, MTHFD2, SCFD2, ZC3H12A, MYBL2, TMEM120A, VEGFA, PRG2, PRKD1, CSF2RB, TSPAN33, CNTNAP1, BCAT1, BCL2L1, IPO4, CDH1,
KIF21A, POU2F2, SGK1, BAIAP2L1, EEF1AKMT1, EHF, PLGRKT, ACE, TICAM2, EZH2, SSTR3, CD274, ASS1, EPB41L4B, HCK, ENO1, HIC1, BATF3, ACKR3, PHGDH, MIA2, DTL, TICAM1, CCL3, SOX5,
TFRC, SNX11, FNTB, AHRR, SYNPO, CBS, ABTB2, CHAC2, DDIAS, RAD54B, GADD45G, IL7, CTAGE8, STOML1, DUSP5, EBI3, KEL, TRAF1, MACC1, RPS6KL1, ZNF385C, CHURC1-FNTB, MYOCD, HMBS, IER5,
BORCS8-MEF2B, DPP4, CAV1, CHMP3, SNRPD1, MTHFD1L, CCL18, SRC, SUSD1, TBL1XR1, PLD4, TUBA1B, CCL4L2, EHD4, TRIM36, CHRNA6, NME2P1, MDFIC, ASRGL1, CLIC5, HIVEP3, OXTR, ZWINT, HDAC9, BASP1,
KMO, FABP5P3, TPX2, VOPP1, CYB5R2, BYSL, CTAGE1, SEC61B, B3GNT7, BNIP1, LGALS3, BTBD19, PDGFA, DCLK2, CCL4, NDFIP2, PTGIR, NPM3, ALDH1L2, CTAGE4, IL4I1, EIF5AL1, METTL1, TRIB3, PCDHGC3,
POU3F1, PTP4A3, KCNIP2, DNASE1L3, RPL22L1, MYO7A, STEAP1

Gene set: Upregulated gene under CpG treatment, dataset: 756ec518972620f8094e9e35e11557bc
